Organism: Schizosaccharomyces pombe
Source: PomBase single-locus phenotype annotations

Genes whose perturbation gives this phenotype (10):
- ape2 (aminopeptidase Ape2): ape2delta (deletion, microscopy) PMID:26365378
- atg11 (autophagy associated protein kinase regulator Atg11): atg11(508-926) (partial_amino_acid_deletion, Not assayed or wild type, microscopy) PMID:32909946; atg11(522-583)-LZ (fusion_or_chimera, Not assayed or wild type, Western blot assay) PMID:32909946; atg11(522-583)-LZ (fusion_or_chimera, Not assayed or wild type, Other) PMID:32909946; 6 more
- atg12 (autophagy-associated ubiquitin-like modifier Atg12): atg12delta (deletion, Western blot assay) PMID:39705284
- epr1 (ATPase co-chaperone protein): epr1delta (deletion, Western blot assay) PMID:32735772
- gcn2 (eIF2 alpha kinase Gcn2): gcn2delta (deletion, gel electrophoresis) PMID:33534698
- hva22 (ER membrane organization protein, HVA22/TB2/DP1 family protein): hva22delta (deletion, Western blot assay) PMID:37939137
- lap2 (aminopeptidase Lap2): lap2delta (deletion, microscopy) PMID:26365378
- nbr1 (protein Nbr1): nbr1delta (deletion, Western blot assay) PMID:26365378
- scs2 (VAP family protein): scs2delta (deletion, Western blot assay) PMID:32735772
- scs22 (VAMP/synaptobrevin-associated protein family protein): scs22delta (deletion, Western blot assay) PMID:32735772

Phenotype: normal macroautophagy during nitrogen starvation
A cellular process phenotype in which macroautophagy is normal (i.e. indistinguishable from wild type) when the cell is subject to nitrogen starvation. Macroautophagy is the major pathway by which cells digest parts of their own cytoplasm.
Identifier: FYPO:0006294
Synonyms: normal macroautophagy during cellular response to nitrogen starvation; normal macroautophagy during nitrogen depletion; normal macroautophagy during nitrogen deprivation
Parent terms: is a cellular metabolism phenotype; is a normal macroautophagy
